Gene list: MAPK8IP3
Species: Homo sapiens
Database: Enrichr library BioPlex 2017
Set type: proteins that physically interact with the named protein or belong to its complex
Resource: http://bioplex.hms.harvard.edu/

Genes (11):
- ACTR10 (actin related protein 10)
- DCTN4 (dynactin subunit 4)
- DCTN6 (dynactin subunit 6)
- MAPK8IP1 (mitogen-activated protein kinase 8 interacting protein 1)
- MAPK8IP2 (mitogen-activated protein kinase 8 interacting protein 2)
- RCCD1 (RCC1 domain containing 1)
- SMCO1 (single-pass membrane protein with coiled-coil domains 1)
- SPAG9 (sperm associated antigen 9)
- TNKS (tankyrase)
- TNKS2 (tankyrase 2)
- WDR54 (WD repeat domain 54)
